# SREBF2 human tf ARCHS4 coexpression

Organism: Homo sapiens
Source: Enrichr library ARCHS4 TFs Coexp
Set type: genes whose expression correlates most with the named gene across public RNA-seq samples
Resource: http://amp.pharm.mssm.edu/archs4

Genes (299):
AARS1, ABCA2, ABL1, ABR, ACAP3, ACIN1, ADD1, ADGRB2, ADGRL1, AGAP3, AGRN, AKAP8L, AKT1, ANAPC2, ANKRD52, AP1B1, AP2B1, AP3D1, APH1A, APP, ARF3, ARFGAP1, ARHGAP35, ARHGDIA, ATN1,
ATP13A2, ATP1A1, ATP1A3, ATP2A2, ATXN2L, ATXN7L3, B4GALNT4, BAG6, BAZ2A, BLTP2, BRSK1, BSG, BTBD2, CABIN1, CAD, CALM3, CARM1, CCAR2, CDC42BPB, CDK16, CELSR2, CEP170B, CHD3, CHD4, CHERP,
CIC, CIZ1, CLIP2, CLPTM1, CLSTN1, CLSTN3, CLUH, CNOT12, CNOT3, CNTNAP1, CPSF1, CPSF7, CSNK1E, CUL7, DAB2IP, DAZAP1, DCAF15, DCTN1, DHX38, DLG4, DLST, DNAJB2, DNAJC5, DNM2, DOT1L,
DVL1, DVL3, DYNC1H1, DYNLL2, EDC4, EEF2, EIF4G1, EIF4H, ERF, FADS2, FAM168A, FAM168B, FASN, FBXL19, FBXO41, FSCN1, FUS, FZR1, GANAB, GBF1, GCN1, GDI1, GGT7, GIT1, GLYR1,
GNB1, GNB2, GRINA, GSK3A, GTF3C1, HCFC1, HCN2, HDGF, HIRA, HNRNPL, HNRNPUL1, HNRNPUL2, HNRNPUL2-BSCL2, HS6ST1, HTT, HUWE1, HYOU1, IGSF8, ILF3, INCENP, INPPL1, INTS1, KDM5C, KHSRP, KIF1A,
KIFC1, KIFC2, KLC2, KMT2B, KMT2D, LARP1, LDB1, LENG8, LLGL1, LMNB1, LMNB2, LMTK3, LSM14B, LSS, LZTS2, MAP4, MAP7D1, MAPK8IP3, MAZ, MED12, MEGF8, MEN1, MGAT4B, MINK1, MLLT1,
MOGS, MPRIP, MTA1, MTCH1, MTCL2, MTSS2, MYBBP1A, NACC1, NCOR2, NDST1, NELFB, NEURL4, NFE2L1, NISCH, NLGN2, NOMO1, NOP9, NSD2, NUMA1, NUP210, PBX2, PCNX3, PDZD4, PFKL, PI4KA,
PIEZO1, PIK3R2, PIP4K2B, PIP5K1C, PITPNM1, PKD1, PKD1P1, PKM, PLCG1, PLEKHM2, PLXNA1, PLXNB2, PNPLA6, POLRMT, POM121, PPFIA3, PPP1R9B, PPP6R1, PRAG1, PRKCSH, PRPF19, PRPF8, PRR12, PRRC2B, PSMD3,
PTBP1, PTMS, PTOV1, PTPA, PTPN23, PTPRS, RAB11FIP3, RAB35, RAB5B, RABL6, RAD23B, RAI1, RALGDS, RAPGEF1, RAVER1, REPIN1, REXO1, RIMS4, RNF187, RP11-958N24.1, RPTOR, RUSF1, SBF1, SCAF1, SCAP,
SCRIB, SDF4, SEC16A, SELENON, SENP3, SEPTIN8, SEPTIN9, SETD1A, SF1, SF3A1, SF3A2, SF3B2, SH3GLB2, SIN3B, SKI, SLC25A23, SLC39A7, SLC4A2, SMARCA4, SMARCD1, SMG5, SMPD4, SND1, SNRNP200, SNRNP70,
SPINDOC, SPTAN1, SPTBN2, SRCAP, SREBF1, SRRM2, SRRT, STRN4, SUPT6H, SYMPK, SYNGAP1, SZRD1, TAF15, TAOK2, TBC1D16, TBC1D9B, TCF3, TLE5, TMEM184B, TMEM259, TMEM63B, TMEM94, TNPO2, TNRC18, TRAF7,
TRIM28, TRRAP, TTYH3, U2AF2, UBA1, UBR4, UBTF, UPF1, USP19, USP5, VARS1, WDR6, WIZ, XAB2, YKT6, YWHAG, ZBTB12, ZC3H7B, ZDHHC8, ZMIZ2, ZNF512B, ZNF598, ZNF664, ZNF777
